TUSC3
Homo sapiens, Enrichr library BioPlex 2017

Set type: proteins that physically interact with the named protein or belong to its complex
Resource: http://bioplex.hms.harvard.edu/

Genes (18):
STXBP2, NDRG3, RPN2, MCOLN3, NHERF2, HTR3A, GGT7, SYNE4, PABIR2, STXBP1, GABRA3, HTR3C, UPK1A, GABRD, CHRND, SCN3B, RNF185, LIN54
